Organism: Homo sapiens
Source: ChEA3 tissue library, liver
Content: genes co-expressed with the factor in samples of this tissue

Co-expressed genes (300):
FGF8, EFR3B, LMO3, PPM1N, EMX2, MTHFD2P1, GPR85, GCM1, ELAVL3, RPS3AP46, FAM76A, RP11-113I24.1, CTD-2062F14.2, BCDIN3D, AC091493.1, GPATCH2, PGBD4, CHST5, CPEB1, MYOG, ZNF688, DNAJB5P1, KLLN, SCUBE1, DCUN1D3,
TRIM72, RPGRIP1, PDGFA, EYA1, MIR9-1HG, RNASEH2B, RP11-350G24.2, GDPGP1, CNR2, FAM110D, DPP6, AC008686.1, WNT3, LRRC37A, ADRB1, SYT14, HMGN1P14, RP11-93O17.2, CELF5, ZNF66, SCRG1, CSF2RA, RP11-43P5.1, PCNX2, SPATA17,
KAT7, FKBP9P1, PPIL6, UBTFL9, SFI1, C10orf67, CD3G, PCDHB1, KIAA1210, SRGAP2B, GRIA4, CDKL1, ZSWIM1, RP11-354K4.1, ALG14, MYO3B, RP5-928E24.4, TBR1, CACNA1A, LLNLF-187D8.1, BROX, GABBR2, CD47, ABC7-42418200C9.1, RIPPLY3,
DPPA4, RP5-994D16.11, TIAL1, CRB1, BAG4, SENP2, SERAC1, RAD52, USF1, RPS2P45, BLTP3A, ZNF280B, TIMM50, ZNF284, ZNF333, SUZ12P1, RP11-154D6.2, RP11-473P24.2, CCR4, RP11-358L22.2, RP11-112L18.1, RP11-451G4.2, RSRC1, TOX4, TRO,
DCLRE1C, ZNF268, GBP1P1, RP11-820K3.2, PARD6B, PPIAL4G, MS4A2, FAM110B, CNKSR2, SLC25A48, SLC26A4, AC003002.6, NEK8, OR7E148P, GRM3, CBLIF, OR7E55P, PSG2, ZNF70, IL5RA, SNHG33, ERCC4, FGF18, ANKS1B, ZNF578,
ARHGAP44, STAG2, KB-1980E6.2, MAB21L1, TRIML2, RPL23A, KCNJ3, RP11-701H24.9, RPL7AP64, NOP58, NMD3, RNASEH1, NOP56, RPL3, RP11-540D14.8, PHB2, SHOX, MAGED4, MON1B, FBXL17, KXD1, KCNJ13, HAUS5, ZNF527, ZNF414,
HTATSF1P1, ZNF652, UBTFL11, AC004386.4, ZNF285, KB-1592A4.16, CFAP157, CDC5L, RBM14-RBM4, CDC42SE1, NIFKP4, ADCY9, TPTE2P2, SLC60A2P1, PIGX, RP11-435I10.5, CELF4, HNRNPA1P54, SLU7, TNFRSF13C, RAD54L2, CYCSP35, RAD51C, PPIE, TNFSF13B,
AC002429.5, ZDHHC15, RP11-503N18.5, TRIM41, SLITRK2, HINT3, FABP2, USP27X, CSKMT, OPRK1, ZNF26, RANBP1, RHD, ANKRD13D, SDC3, CYP2T3P, NXPE1, MMACHC, C19orf44, KIF3B, CH17-125A10.1, TAF1D, ZRSR2, KLHL30, LYPD4,
RPL34P18, ZNF320, AICDA, NCAM1, CTC1, ZNF100, LNP1, SAG, RP11-420K10.1, NABP1, RPL13, BTBD9, SNHG32, MAPKBP1, TMEM107, SIX3, AC083899.1, BCL10, DNAJB12, DAW1, WDR74, SLC30A7, COX6B1P3, ZNF546, ACVR2A,
ZNF638, ATP8A2, AP3B2, RP11-480O10.2, ADNP, OR5P2, CPA2, MRPL57P7, KB-1183D5.16, COL11A2P1, FCGR2A, MRPS23, SCAND3, SLITRK4, RP11-477G18.1, RP11-262M14.2, RP4-569D19.5, RP11-146N23.1, ZNF462, CEP83, RP11-537I16.2, RP11-344N17.6, AC009506.2, NOVA1, RP5-1106H14.1,
MIMS1, KRTAP5-4, RNF150, RP11-509P12.1, RP11-98L5.5, RP11-346J10.3, RPL32, ERHP1, RP11-451O18.1, DKC1, DDX43P1, TTLL5, C4orf51, RP5-1121H13.1, GDAP2, RBMXL3, UST, FSD2, MS4A5, C12orf57, RP11-185O21.1, EIF4A2, MALRD1, RP11-221H10.2, ZBTB8B,
UBAP2, RBFOX3, RP11-584P21.4, SOX3, DR1, ZNF354B, KHDC1, MIX23P1, MSI1, CCNDBP1, RP11-308D16.1, SUMO2P6, RBMX, RP11-708H21.1, AKIRIN1P2, ATP5PBP7, PLAG1, FAF2P1, PDGFRL, AC104297.1, ASZ1, KCNA4, LRTM1, MTCYBP15, DAAM1

Transcription factor: MSX1 (msh homeobox 1)
